# Epas1 (endothelial PAS domain protein 1)

Organism: Mus musculus
Source: ChIP-Atlas target genes
Method: ChIP-seq peaks within 1 kb of the transcription start site, averaged over public experiments; at most 1,000 genes are listed

Genes ranked by mean peak score (1000):
Ctnnb1, Frg2f1, Foxj3, Cyp51, Calm3, Pafah2, Ccdc88a, Mtf2, Mef2a, Trip12, Fbxo36, Tcf3, Ccni, 2010109A12Rik, Kdm3a, Wtap, Ap1g1, Kctd9, Cdca2, Tsc1, Cltc, Calm1, Kpnb1, Rps26, Cfap20,
Notch2, Ist1, Rbl1, Ccng2, Hexim2, Ppp1ccb, Ppp1cc, Mcm7, Ap4m1, Ulk2, Gabpb1, Gipc1, Kmt2d, Spred1, Ubb, Gnb2, Calm2, Zfp335, Pim3, Atf4, Aacs, Ube2b, Sumo2, Atad2, Gdi1,
Zc3h6, Srsf7, Adnp, Kdm5c, Gabpb2, Zmym4, Zwilch, Rpl4, Ogt, Fam219a, Dnai1, Fam76b, Cep57, Tcf12, Srsf1, Rcor1, Rnf130, Zfat, Ajuba, Kdm5a, Tob2, Gprasp1, Armcx5, Ddx5, Cep95,
Atxn2l, Ubc, Arhgef12, Dynlt2b, Map3k2, Pkm, Snrnp70, Slc4a2, Cdk5, Phip, Uspl1, Mrpl45, Kmt5b, Tfap4, D5Ertd579e, Sumo3, Kdm4c, Peak1, Hmg20a, Pcbp1, Cpt1c, Ncam1, Zfp518a, Hnrnpa2b1, Cbx3,
Canx, Zkscan2, Sil1, Zbtb8os, Rbbp4, Dnaja4, Pten, Itsn1, Cryzl1, Hexim1, Lrp6, Zfp212, Hsp90ab1, Creb1, Maz, Gabarap, Pfn2, Mapk1, Hoxd8, Dnajb1, Ube3d, Ints7, Dtl, Rrp1, Ccnl1,
Col4a6, Col4a5, Crocc, Ripk2, Mcl1, Clpx, Mef2d, Ube3c, Notch1, Exosc8, Alg5, Wdpcp, Mdh1, Ddhd2, Trim35, Lsm6, Srd5a3, Bhlhb9, G2e3, Cep63, Anapc13, Pan2, Entpd4b, Entpd4, Smim8,
Ube2d3, Cwc22, Cutc, Cox15, C2cd5, Tmem214, Ikbip, Apaf1, Supt4a, Smad3, Trim33, Mcm6, Hlcs, B9d2, Trmo, Kif1c, Inca1, Prkca, Sec31a, Ube2d2a, Ccdc171, Nup62, Il4i1b, Atf5, Cry1,
Fchsd1, Usf2, Kifc5b, Ppm1e, Iqch, Aagab, Khdrbs1, 2310057M21Rik, Cfap97, Maml3, Kdm5b, Itgb3bp, Efcab7, Srek1, Wdr1, Mrps28, Gpn3, Fam216a, Ryk, Ankrd37, Rnpc3, Ubxn8, Sdhaf4, Cldn12, Lbr,
Btbd9, Dstyk, Lcmt2, Mapda, Yeats2, Tex10, Vapa, Wtip, Stub1, Nr2f6, Dnajc27, Elf2, Arpc2, Pogz, Pofut4, Dazap1, Cdk13, Puf60, Ndfip2, Qrich1, Kpna4, Prkag2, Polr3b, Vezt, Rnf123,
Mst1, Fgd6, Plekhf1, Mbd4, Ift122, Dipk2a, Flywch1, Dyrk1a, Kctd20, Zdhhc5, Knop1, Iqck, Kifc2, Cyhr1, Gbe1, Hnrnpdl, Enoph1, Fbxl3, Ttc9c, Hnrnpul2, Smurf1, Lrrc8b, Phf7, Bap1, Shoc2,
Bbip1, Syncrip, Stard9, Alkbh5, Rabgap1l, Suz12, Pura, Dennd10, Cdyl2, Adprh, Prtg, Hif1a, Abcb10, Ube2n, Fads1, Rpl30, Elavl2, Ncoa5, Slc6a6, Thap1, Usp48, Bacc1, Dnaaf2, Stag1, Auts2,
Hacd1, D030056L22Rik, Tada2a, Cpeb2, Gna13, Fancc, Thumpd2, Chd8, Pfn1, Fam53a, Coq3, Ubxn2a, Arhgap32, Fam162a, Mix23, Abca5, Rab6a, Ptar1, Smarca4, Rbks, Babam2, Grin2d, Zfp784, Lypla1, Cdt1,
Tmem123, Otud4, Sp2, Dedd, Phf21a, Kifc1, Arih1, Dmxl2, Cpped1, Bsg, Sorbs1, Megf9, Tcea2, Ccar1, Luc7l2, Ppp2r5a, Fbxo42, Nsmce3, Higd1a, Armh3, Nelfb, Tcta, Rhoa, Ppib, Fbh1,
Ankrd16, Maea, Pomt2, Gstz1, Sptan1, Tmem250, Smc5, Tnks2, Pfkl, Slc25a22, Gkap1, Ubn1, Glyr1, Aatf, Papss1, Epc1, Atp2b1, Jmjd1c, Nupr2, Cdc34, Nup153, Tram1, Tanc2, Ankrd40, Nfkbiz,
Mthfs, Slc8b1, Dcp2, Wwp1, Mmaa, Mindy2, Rbm33, Usp40, Nfyb, Itgb1, Pgam1, Ntmt1, Ptbp3, Atxn2, Atxn7l2, Ubap2l, Ltap1, Hgs, Arl16, Fam204a, Nfyc, Anapc11, Alyref, Xndc1, Rnf121,
Ap3b2, Ints11, Cptp, Zfp1, Map1lc3b, Ppp6c, Dennd2c, Mob3a, Izumo4, Mphosph9, Mtrfr, Prrg2, Nosip, Gan, Hint1, Nipsnap3b, Tor1aip2, Tor1aip1, Sgf29, Atp23, Sf3b1, Asrgl1, P4ha1, Fxn, Rnf170,
Hook3, Oma1, Nt5dc1, Mob1a, Pacs2, Zfp691, Enpp4, Fmn1, Gsk3b, Trim45, Wnt5a, Gtf2i, Zfpl1, Cdca5, Rnf44, Fzr1, Igf1r, Cep68, Zbtb14, Trim39, Spdye4b, Rbak, Ndst2, Mthfsl, Fbxl19,
Smarcb1, Pdpr, Ddx11, Srsf4, Mia2, Gpr137b, Sh3gl2, Bcl7b, Mex3c, Cox20, Hspe1, Hspd1, Xylt2, Gprasp2, Map1a, BC048403, Tmem11, Ap5s1, Plekha1, Dcps, Hace1, Rdh14, Hint3, Zfp329, Mycbp2,
Stx11, Ube2d1, Ift140, Cramp1, Arhgap35, Kctd2, Gphn, Atp5pd, Sf3a2, Plekhj1, Zfp866, Ankzf1, Drc8, Zc3h18, Ppp1r2, Ube2e2, Cln5, Setd5, Aurkaip1, Tnrc6c, Flcn, Ttc14, Gpr157, Nsfl1c, Ascc1,
Anapc16, Ahcy, Spa17, Siae, Fchsd2, Usp9x, Cnih3, Tsnax, Mcm9, Zranb1, Sipa1, Zwint, Ran, Smc6, Gen1, Snx21, Wdr5b, Rbm18, Mrrf, Fem1b, Msh3, Dhfr, Cxxc1, Ppp4r2, Npat,
Atm, Smchd1, Commd3, Ttc3, Pigp, Klhl42, Ttf1, Slc25a12, Tpr, Odr4, Mfap3, Fam114a2, Wdr41, Mtmr14, Ift88, Iba57, Uvrag, Lnpk, Urgcp, Akap10, Gli2, Orai1, Khsrp, Pdk1, Sppl2b,
Lsm7, Pcnx4, Dph6, Dbi, 3110009E18Rik, Rex1bd, Ticam1, Acot2, Gar1, Wbp2, Pcbp3, Tmem9b, Ggh, Jmjd7, Msx1, Med17, Atxn7l3, Vars1, Kif13a, D17H6S56E-5, Phyhipl, Pdcl, Atp2a2, Trim26, Slc25a36,
Mrps22, Zfp963, Ddx59, Iftap, Pgd, Taok1, Hivep3, Thrap3, Zfp959, Rbm14, Gm21992, Ywhae, Cdip1, Uba5, Setd1a, Gtf2ird2, Acad11, Cpd, Abr, Nelfa, Utp3, Ndufs1, Eef1b2, Arih2, Hnrnpa0,
Glg1, Serinc5, Ptbp1, Gpr19, Gm5617, Snap29, Pi4ka, Ftl1, Dync2i2, Trpm7, Insig2, Smarca5, Phax, Aldh7a1, Dnlz, Dap3, Smim15, Fbxl5, Wee1, R3hdm2, Ppp4c, Brwd1, B4galt3, Casc3, Amd2,
Amd1, Tfb2m, Cnst, Ppp1r37, Taf9, Rad17, Ak6, Srp54c, Srp54b, Eef1akmt2, Txn1, Tinf2, Smc4, Ift80, Zfp787, Kmt2e, Pfkfb3, Dgat1, Slc39a11, Cog1, Zc3h8, Alg14, Imp3, Ddx39b, Trrap,
Mapt, Xpo1, Prrc2a, Wac, Zfp617, Gas2, Fancf, Cnot8, Tnpo2, Tpk1, Zfp628, D16Ertd472e, Il10rb, Nrep, Napg, Chrac1, Zbtb5, Kmt2b, Nek6, Dut, Prps1l3, Mipol1, Trp53i13, Rad23b, Dennd5b,
Adprs, Ptpn21, Cyren, Tjp1, Ralbp1, Prelid3b, Dazap2, Matcap1, Zfp119a, Rbm39, Gca, Gnb1l, Ccnc, Sfxn5, Nprl3, Tsga10, Mcur1, Trmt1l, Swt1, Tcte3, Dynlt2a2, Dynlt2a3, Nudt15, Lysmd3, Phf13,
Phactr4, Trmt2a, Ranbp1, Psma3, Topors, Tzmp1, Ermardl1, Nrde2, Gskip, Atg2b, Slc35a1, Ccdc107, Plrg1, Pcif1, Fam117b, Ermard, Tmem268, Ero1a, Ufc1, Lasp1, Josd1, Hemk2, Micos13, Mmadhc, Smim10l1,
Rpp25l, Map3k1, Tigd2, Srr, Smg6, Cox7a2l, Prkacb, Mxd3, Plaat1, Sdhaf2, Kmt2c, Cpsf7, Cryl1, Stx18, Tarbp2, Srsf6, Akip1, Parp1, Akain1, Sh3gl1, Ubtd1, Mms19, Ppp6r1, Ccdc166, Gde1,
Raver1, Suco, Zbtb21, Bnip3l, Ctbp1, Rpf1, Naa40, Zkscan6, Ldha, Dop1b, Eif1b, E2f5, Ttc16, Srsf9, Ptrh1, Iws1, Gdpgp1, Cib1, Cd164, Llgl2, Ankrd13c, Vps26c, Mzf1, Gtf2h2, Apba1,
Gtf2a1, Phf14, Coxfa4, Tmem47, Fkbp1a, Tektl1, Usp34, Anks6, Trim65, Pstk, Ints13, Fgfr1op2, Ddx50, Ubl7, Tmem170b, Mrpl40, Hira, Vopp1, Gm13290, Gm13289, Gm13285, Ccdc25, Pdlim5, Lcorl, Eno1,
Tcf7l1, Asmt, Ppil3, Nif3l1, Rabep2, Ptprg, Gon4l, Arrdc2, Chmp3, Plcd1, Nup210, Ubac2, Bhlhe40, Rere, Zfp236, Trim24, Pdia3, Catsper2, Wdr89, Fbxo7, Mettl4, Upf3a, Rbm12b1, Zfp869, Sephs1,
Rcbtb1, Rer1, Morn1, Oxnad1, Dph3, Stau2, Socs3, Rnaset2b, Rnaset2a, Zkscan8, Fbxo30, Ypel2, Fam193a, Rel, Sfr1, H13, Polr2j, Nfrkb, Mrps23, Itfg2, Btbd8, Cbl, Rbbp6, Cdkn1b, Mthfr,
Metrnl, Clcn6, Arhgef10, Fech, Cks2, Bcl2l1, Sap130, Lipo3, Prkcz, Mat2a, Tial1, Slc7a1, Lmx1b, Atxn7l3b, Tpgs1, Lclat1, Vdac3, Thrb, Snx3, Irf2bp2, Gm9222, Ankrd17, Klhl9, Col12a1, Lap3,
Atg4c, Zfp637, Tle1, Spcs3, Ebag9, Abcd3, Trappc2b, Commd7, Trim41, Lrrn4cl, Nrf1, Mbtps2, Gtf3c4, Ddx31, Prpf4b, Pabpc1, Crem, Zcchc7, Nr6a1, Ccdc91, Cdk19, Atg16l2, Nap1l1, Anapc4, Abi1,
Plaa, Xab2, Ube2g2, Rad51, Pet100, Fnbp4, Cask, Tmco6, Tcte2, Gosr1, Cipc, Afdn, Zfp868, Terf1, Ermardl2, Zbtb45, Vdac2, Mff, Ruvbl2, Gys1, Crppa, Asxl2, Mif, Rala, Nans,
Nbn, Sf3b2, Tdp2, Net1, Acot13, Unk, Ubxn4, Rnmt, Mims1, Wdr75, Nsf, Ints3, Wdr4, Sec24d, BC052040, U2af1, Egln2, Def8, Mtx2, Rpl34-ps1, Rpl34, Dffb, Cep104, Thap7, Srp54a,
Sec23b, Ccdc124, Slc35e2, Ddx49, Cope, Tmem80, Rabgap1, Deaf1, Abi2, Zfp719, Ssu72, Srp68, Patz1, Ndc80, Uck1, Ddit3, Trip11, A130010J15Rik, Pole4, Ndufc2, Mief1, Tubgcp3, Msra, Tmem120a, Rab10,
Ndufaf5, Leng9, Esf1, Mob4, Ppp1r15a, Plekha4, Lrrc57, Haus2, Jarid2, Mtmr9, Erbb2, Srsf3, Herc2, Arid1a, Rmnd5a, Gm13287, Clybl, Rock2, Sltm, Hspa4, Dis3l, Tmed2, R3hcc1l, Gtf2f1, Tmem94,
Dennd6a, Zfp445, Aph1c, Tm2d2, Pgm2l1, Adam9, Dyrk1b, Rars2, Orc3, Dram2, Cept1, Xrn2, Brat1, Pdzd8, Nup58, Avl9, Sac3d1, 5730409E04Rik, Actr3, Rps6, Rgl1, Arpc5, Zfp511, Tubgcp2, Spg11
